PMC7888619-pgen.1009309.s032.xlsx-S9 Table-S9 Table Predicted Target Genes Of POU3F2 POU3F2
Homo sapiens, Enrichr library Rummagene transcription factors

Study: PMC7888619
Set type: gene sets mined from supplementary tables of open-access papers
Resource: https://rummagene.com/

Genes (608):
AASDH, ABCB6, ABTB2, ACBD4, ACOX3, ACSL3, ADAMTS13, ADGRL2, ADNP, ADNP2, AFF1, AGAP3, AGO2, AGRN, AHCY, AIF1, AKNA, AKR1D1, ALDH1A2, ALK, AMER1, ANKRD17, AP5M1, APAF1, ARHGAP28,
ARHGEF10, ARHGEF39, ARHGEF9, ARL5A, ARMC6, ART1, ART5, ASCL5, ASTN1, ATF7IP, ATG9A, ATN1, ATOH1, ATP6V1B2, ATP6V1C2, ATXN1, ATXN7L3, BBC3, BBIP1, BCAR1, BCL2L12, BCOR, BMPR1A, BOLA1, BORCS8-MEF2B,
BRINP2, BSDC1, BTBD19, BTD, BUB3, CABLES2, CACFD1, CACNA1S, CADM1, CADM4, CADPS2, CAPN8, CAPZA2, CARF, CARS2, CASZ1, CATSPERZ, CBR4, CBX4, CBY1, CCDC107, CCDC159, CCDC200, CCDC28B, CCDC33,
CCDC8, CCND1, CCND2, CCNG2, CCNH, CDC25B, CDC27, CDC42EP3, CDC42EP5, CDH10, CDH2, CDH6, CDH7, CDK16, CDS2, CDV3, CEBPE, CELF6, CELSR1, CEP41, CFAP58, CFAP97, CHD6, CHD7, CHD9,
CIC, CITED2, CKAP2, CLASP1, CLGN, CNN2, CNNM4, CNTNAP2, COL14A1, COL23A1, COL25A1, COL7A1, COXFA4L2, CPEB3, CREB3, CREB3L2, CRYZL1, CSRNP3, CTDSPL2, CXXC4, DAG1, DALRD3, DAPK3, DCDC2B, DDX50,
DHODH, DHX38, DIAPH1, DLG3, DLL1, DNAJC19, DNMBP, DOHH, DPF3, DPH6, DPYSL2, E2F3, E2F7, EBF1, EBF2, EEF2, EFNA5, EGLN2, EGLN3, EGR2, EGR3, EHBP1, ELAC2, ELF3, ELL,
EMILIN3, EML3, EN2, ERCC1, ERCC5, ERO1B, ESRRA, ETV1, FA2H, FAM117A, FAM120B, FAM227A, FAN1, FARP1, FBLN1, FBXO24, FBXO34, FCHO1, FEM1A, FERMT2, FEZF2, FGF8, FGL1, FHL3, FIZ1,
FJX1, FKBP5, FMC1, FMC1-LUC7L2, FNBP4, FOSB, FOXD1, FOXP1, FRMD4B, FRY, FZD10, FZD8, FZR1, GABRA3, GADD45A, GADD45G, GALNT10, GANC, GBA2, GCNT2, GPC6, GPR180, GPR19, GRIK2, GRWD1,
GTPBP1, GTPBP10, GYS1, H1-4, H2AC12, H2AC20, H2AC21, H2AC4, H2AC7, H2AC8, H2AJ, H2BC11, H2BC13, H2BC5, H3-3A, H3-5, H3C13, H3C14, H3C15, H3C2, H4C1, H4C11, H4C12, H4C13, H4C14,
H4C15, H4C16, H4C2, H4C3, H4C4, H4C5, H4C6, H4C8, H4C9, HACL1, HDAC3, HDAC4, HDAC9, HDLBP, HES5, HES6, HINT1, HK2, HLA-DRA, HMG20B, HMGA1, HMMR, HMX2, HPCA, HPCAL4,
HROB, HSPA2, IDH3G, IFRD1, IGDCC3, IGF2BP3, IKBIP, IMP4, IMPDH2, ING1, INTS6, INTS6L, IQCC, IQCN, IRF3, IRX5, ISOC2, ITSN1, JOSD1, JUND, KANSL1L, KATNAL2, KCNAB2, KCNJ14, KCNK4,
KCNT2, KDM2A, KDM2B, KIF22, KIF26B, KIFBP, KLF10, KMT2A, KNL1, KREMEN2, LAMTOR2, LCA5, LCOR, LCORL, LDLRAD3, LENG8, LENG9, LFNG, LGR4, LIN28A, LLGL2, LMCD1, LMNTD2, LPIN1, LPIN3,
LRAT, LRCH4, LRPPRC, LRRN1, LTA4H, LUC7L2, LYN, LYRM7, MAF, MAGI1, MAP3K11, MAPK11, MAPK12, MASP1, MAST4, MBTD1, MCM6, MDC1, MEF2B, MEF2D, MEIS2, MFF, MFSD12, MIA, MID1IP1,
MIGA2, MORF4L1, MRPS11, MTA2, MUC1, MXD4, MYCL, MYCLP1, MYLK, NAIF1, NAP1L4, NCOA6, NCOR2, NDST4, NDUFAF3, NEDD4L, NEDD9, NES, NEUROG1, NFIA, NLGN2, NOTCH1, NPHP4, NPM3, NR4A1,
NR6A1, NRARP, NRG2, NRXN3, NT5C, NUDCD2, NUDT6, NUFIP2, NXNL1, OCEL1, OGA, OLFML2A, ONECUT1, ONECUT2, OPA3, OS9, OSBPL3, OTUB2, OTX2, PANK4, PAQR4, PARP2, PAX6, PCBP1, PCDH20,
PCM1, PCNA, PCNX3, PCYT1B, PDXP, PER2, PFKFB4, PHRF1, PIM2, PINLYP, PKD1L3, PKM, PKMYT1, PLCB4, PLCD3, PLCH1, PLEKHG2, PLXNB2, PLXNC1, PNN, PNPLA3, POLM, POLR2A, POT1, POU2F1,
PPARGC1B, PPIE, PPM1K, PPM1N, PPP1R2, PPP1R2B, PPP1R2P1, PPP1R36, PRDM10, PRDM14, PRDM16, PRDX5, PRMT1, PRPF8, PRRC2A, PRSS23, PTCH2, PTGFRN, PTPN6, PTPRT, PUM3, QRICH1, RAB25, RAB26, RAB3D,
RAB4B, RAPGEF4, RASGEF1B, RASSF7, RBPJ, RCN1, RDH10, REL, REST, REXO1, RFX4, RFXAP, RGMA, RNASE11, RNF220, RNPEP, ROM1, RPGRIP1, RPL3, RPP30, RRAS, RTN2, RUVBL2, SALL3, SAMD4A,
SANBR, SAP18, SCAF1, SCD, SCUBE2, SEC22B, SEC31B, SEPHS1, SERTAD1, SESN2, SESN3, SET, SETD5, SETSIP, SF3A3, SFRP2, SH3GL3, SH3GLB2, SHB, SHMT2, SHOC2, SHROOM3, SIDT1, SINHCAF, SIT1,
SLC25A12, SLC25A25, SLC35A2, SLC35G3, SLC35G4, SLC35G5, SLC35G6, SLC36A1, SLC3A2, SLC6A15, SLC7A8, SMAD2, SMAD3, SMNDC1, SNED1, SNRPN, SNTB2, SNURF, SNX25, SOD3, SORBS1, SOX1, SOX12, SOX2, SOX21,
SPOCD1, SPRED2, SREBF2, SRF, SRRM4, SRY, SSR1, SSR4, ST6GAL1, STAC3, STAT3, STOX2, STX12, STX16, SUGP2, SUMF1, SWT1, SYN3, TACC2, TAF12, TAF15, TBX6, TCF4, TEF, TFAP4,
TGDS, THBS3, TLE1, TLE3, TLE4, TLN1, TMEM167A, TMEM205, TMEM221, TMEM230, TMEM255A, TMEM256, TMEM259, TMEM260, TMEM39B, TMEM54, TMEM87A, TMSB4X, TMUB2, TNRC6B, TOP1, TP53INP2, TPH2, TPM1, TRAF7,
TRAPPC6B, TRERF1, TRIM7, TRIQK, TRMT112, TRMT1L, TRPM1, TSC22D3, TSEN54, TSPAN13, TTBK1, TTI2, TTLL6, TUBB, TUT1, TXN2, TXNL4B, UBA1, UBE2S, UBQLN4, UCN2, UNK, URM1, USP8, UTP18,
VCF1, VMA22, VPS36, WDFY2, WDR12, WDR45B, WNK1, WNT1, WNT2B, WNT5B, WNT6, WWC2, XPOT, XRCC1, XRCC4, XRCC6, YPEL3, ZBTB2, ZBTB4, ZFHX3, ZFP36, ZFP36L1, ZFP36L2, ZFX, ZFYVE28,
ZMIZ2, ZNF335, ZNF428, ZNF524, ZNF608, ZNF839, ZNF865, ZSWIM6
